# Decreased Circulating Tumor Necrosis Factor Level MP:0008554

Organism: Mus musculus
Source: Enrichr library MGI Mammalian Phenotype Level 4 2024
Set type: genes associated with a phenotype
Resource: http://www.informatics.jax.org/

Genes (48):
Ifi35, Tlr2, Nmi, Nfkbib, Irak4, Ifngr1, Sgms1, Cd44, Ffar2, Sra1, Adam17, Zdhhc1, Tnf, Siglec1, MBL1P, Ifi204, Prkce, Foxn1, Arid5a, Snx8, Il6ra, Irf5, Cd19, Ticam1, Parp1,
Foxo1, Ifit2, Mif, Clic4, Thbd, Tradd, Rhbdf2, Lep, Msmp, Enpp2, S100a9, C3, Ms4a7, Mstn, Npy1r, Myd88, F3, Il22, Peli1, Cd14, Irak2, Mapkapk2, Nkg7
